Organism: Homo sapiens
Source: Enrichr library Rummagene kinases
Set type: gene sets mined from supplementary tables of open-access papers
Resource: https://rummagene.com/

Genes (94):
ACAN, ACVR2A, ADAM33, AKAP9, ANK3, ANO4, AR, BCL2L1, CD302, CD38, CEP290, CERS4, COL7A1, CRYAB, CYP7B1, DAB1, DNASE1L1, DUSP2, DYNC1I1, EEF1A2, EGFL6, ELMO1, ENPP4, ENPP5, EPHB3,
EPHX2, FAM111A, FRAS1, GABRA5, GABRE, GADD45A, GLYCTK, GNG11, GPC1, GPM6B, GPRC5C, GSN, HOPX, IGF2BP1, IGF2BP3, IL17RE, IL6, ITGA3, KAZALD1, LARP6, LEP, LRRC4C, MET, MMP17, MTUS1,
N4BP2, NCKAP5, OLFM2, OLFML1, PCDH9, PLXDC2, POSTN, PSPH, RAMP1, RARRES2, RBMS3, RC3H1, RGCC, RGS20, RNPEP, RPA2, RUNX1T1, SCN3A, SCN9A, SCRN2, SDK1, SERPINB9, SFRP4, SLC16A12, SLC35A3,
SMPDL3A, SPATA13, SPOCD1, SRGN, TAFA2, TBC1D1, TCF4, TERF1, TGFBR1, TLR3, TMEM119, TPM2, TRIM63, TRIOBP, TSPAN1, TSPO, UTP20, ZNF704, ZRANB2

Gene list: PMC6308911-mmc1.xlsx-ENCODE IR IGH NGH-Unnamed 22 INSR
Study: PMC6308911
